# hemagglutinin

Organism: Homo sapiens
Source: Harmonizome dataset GeneRIF Biological Term Annotations
Set type: biological term
Association: gene-biological term associations from literature-supported statements describing functions of genes
Measurement: association by literature curation

Genes (16):
CD209, CD46, CXCL8, DEFB103B, ERBB2, HLA-DMB, HLA-DRB1, NCR2, NECTIN1, NECTIN4, SFTPD, SLAMF1, ST14, TLR2, TMPRSS11D, TMPRSS2
